Organism: Schizosaccharomyces pombe
Source: Gene Ontology annotations
Aspect: molecular function
Evidence codes: EXP inferred from experiment; IBA biological aspect of ancestor; IC inferred by curator; IDA direct assay; IEA electronic annotation; IMP mutant phenotype; ISO sequence orthology

Genes annotated directly (15):
- swc4 (Swr1 complex/NuA4 histone acetyltransferase complex subunit Swc4): enables, IBA
- SPOM_SPBC16E9.15 (uncharacterized protein): enables, IEA
- yox1: enables, EXP PMID:19714215; EXP (happens during mitotic G2 phase; has input cdc10) PMID:19714215; EXP (happens during mitotic M phase; has input cdc10) PMID:19714215
- ssn6: enables, ISO
- tup11: enables, IDA PMID:10567571; IMP PMID:28934464
- snt1 (Set3 complex SANT/Myb domain subunit Snt1): contributes to, IC
- swd3 (Set1C complex WD repeat protein Swd3): enables, IEA
- whi5 (cell cycle transcriptional repressor Whi5): enables, ISO
- sir2 (histone deacetylase, Sirtuin family, NAD-dependent Sir2): enables, IBA
- hip3 (histone chaperone Hip3): enables, IBA
- php4 (CCAAT-binding factor complex repressor Php4): enables, IMP (happens during cellular response to iron ion starvation; has input php3; has input php5; has input php2; occurs in nucleus) PMID:18223116
- set3 (putative histone H3 lysine methyltransferase Set3): contributes to, IC
- hos2 (class 1 histone deacetylase Hos2): contributes to, IC
- tup12: enables, IMP PMID:28934464
- nrm1 (protein nrm1): enables, EXP (happens during mitotic S phase; has input cdc10; part of negative regulation of transcription by RNA polymerase II) PMID:16916637; EXP (happens during mitotic G2 phase; has input cdc10; part of negative regulation of transcription by RNA polymerase II) PMID:16916637; EXP (happens during mitotic M phase; has input cdc10; part of negative regulation of transcription by RNA polymerase II) PMID:16916637

Genes annotated directly: enables, IEA; IBA (4):
hif2, pst1, pst2, pst3

GO term: transcription corepressor activity
A transcription coregulator activity that represses or decreases the transcription of specific gene sets via binding to a DNA-binding transcription factor at a specific genomic locus, either on its own or as part of a complex. Corepressors often act by altering chromatin structure and modifications. For example, one class of transcription corepressors modifies chromatin structure through covalent modification of histones. A second class remodels the conformation of chromatin in an ATP-dependent fashion. A third class modulates interactions of DNA-bound DNA-binding transcription factors with other transcription coregulators.
Identifier: GO:0003714
Synonyms: transcription co-repressor activity
Parent terms: is a transcription coregulator activity
